Compound: PD135771
Species: Homo sapiens
Database: Probes & Drugs

Targets (5):
- F10 (coagulation factor X): biochemical pActivity 4.24
- F2 (coagulation factor II, thrombin): biochemical pActivity 5.53
- PLAT (plasminogen activator, tissue type): biochemical pActivity 5.43
- PLAU (plasminogen activator, urokinase): covalent; biochemical pActivity 8.18
- PLG (plasminogen): biochemical pActivity 6.05
